notochord development
Danio rerio, ZFIN single-gene phenotypes, by affected structure or process

The process whose specific outcome is the progression of the notochord over time, from its formation to the mature structure. The notochord is a mesoderm-derived structure located ventral of the developing nerve cord. In vertebrates, the notochord serves as a core around which other mesodermal cells form the vertebrae. In the most primitive chordates, which lack vertebrae, the notochord persists as a substitute for a vertebral column.

Identifier: GO:0030903
Parent terms: is a embryonic organ development
Child terms with annotated genes: notochord morphogenesis (23); notochord cell differentiation (13)
Aspect: biological process

Genes whose perturbation gives this phenotype (42):
- atp7a (ATPase copper transporting alpha): (process quality) WT + MO1-atp7a ZDB-PUB-101222-43
- bmp4 (bone morphogenetic protein 4): (disrupted) WT + MO3-bmp4 ZDB-PUB-081029-11; (peramorphic growth) WT + MO3-bmp4 ZDB-PUB-081029-11
- casr (calcium sensing receptor): (disrupted) WT + MO1-casr ZDB-PUB-130825-2
- cavin1b (caveolae associated protein 1b): (decreased process quality) cavin1b<uq7rp/uq7rp> ZDB-PUB-170627-11
- ccn2a (cellular communication network factor 2a): (disrupted) WT + MO1-ccn2a ZDB-PUB-060906-26; (disrupted) WT + MO2-ccn2a ZDB-PUB-060906-26
- chg: (quality) chg<m275> (AB) ZDB-PUB-060503-2
- col27a1a (collagen, type XXVII, alpha 1a): (disrupted) WT + MO1-col27a1a + MO2-col27a1a ZDB-PUB-100105-32
- copa (coat protein complex I subunit alpha): (quality) copa<tq249b/tq249b> ZDB-PUB-060503-2; (quality) copa<tm75/tm75> ZDB-PUB-060503-2; (quality) copa<m456/m456> (AB) ZDB-PUB-060503-2; 3 more
- copb1 (coat protein complex I subunit beta 1): (quality) copb1<tc229/tc229> ZDB-PUB-060503-2; (quality) copb1<tk56a/tk56a> ZDB-PUB-060503-2; (quality) copb1<tm285/tm285> ZDB-PUB-060503-2; 3 more
- copb2 (coat protein complex I subunit beta 2): (quality) copb2<m475/m475> (AB) ZDB-PUB-060503-2; (quality) copb2<tr222b/tr222b> ZDB-PUB-060503-2; (quality) copb2<m341/m341> (AB) ZDB-PUB-060503-2; 2 more
- doc: (quality) doc<tc233a/tc233a> ZDB-PUB-060503-2; (quality) doc<tt202/tt202> ZDB-PUB-060503-2; (quality) doc<tt258/tt258> ZDB-PUB-060503-2
- egfl6 (EGF like domain multiple 6): (disrupted) AB + MO1-egfl6 ZDB-PUB-150509-8
- eif3f (eukaryotic translation initiation factor 3, subunit F): (disrupted) AB + MO1-eif3f ZDB-PUB-100105-30
- fbn3 (fibrillin 3): (disrupted) fbn3<gw1/gw1> (AB) ZDB-PUB-081001-6; (disrupted) fbn3<gw1/+> (AB) ZDB-PUB-081001-6
- igf2a (insulin like growth factor 2a): (delayed) AB/TU + MO1-igf2a + MO2-igf2a + MO4-tp53 ZDB-PUB-090518-24
- igf2b (insulin like growth factor 2b): (delayed) AB/TU + MO1-igf2b + MO2-igf2b ZDB-PUB-090518-24
- lama1 (laminin subunit alpha 1): (quality) lama1<tf235/tf235> ZDB-PUB-060503-2; (quality) lama1<tp82/tp82> ZDB-PUB-060503-2; (quality) lama1<tf209/tf209> ZDB-PUB-060503-2; 21 more
- lamb1a (laminin subunit beta 1a): (quality) lamb1a<m135> (AB) ZDB-PUB-060503-2; (quality) lamb1a<tm61/tm61> ZDB-PUB-060503-2; (quality) lamb1a<ti228b/ti228b> ZDB-PUB-060503-2; 9 more
- lamc1 (laminin subunit gamma 1): (quality) lamc1<tm89/tm89> ZDB-PUB-060503-2; (quality) lamc1<ti263a/ti263a> ZDB-PUB-060503-2; (quality) lamc1<te223/te223> ZDB-PUB-060503-2; 17 more
- noto (notochord homeobox): (disrupted) noto<n1/n1> (AB) ZDB-PUB-961014-389
- otud3 (OTU deubiquitinase 3): (disrupted) AB + MO1-otud3 ZDB-PUB-100105-30
- otud5a (OTU deubiquitinase 5a): (disrupted) AB + MO1-otud5a ZDB-PUB-100105-30
- tbxta (T-box transcription factor Ta): (quality) tbxta<m147> (AB) ZDB-PUB-060503-2; (quality) tbxta<ts260/ts260> ZDB-PUB-060503-2; (quality) tbxta<b195/b195> ZDB-PUB-060503-2; 4 more
- tnfaip3 (tumor necrosis factor, alpha-induced protein 3): (disrupted) AB + MO1-tnfaip3 ZDB-PUB-100105-30
- unm_p32cqeg: (quality) unm_p32cqeg<p32cqeg> ZDB-PUB-060503-2
- unm_th242b: (quality) unm_th242b<th242b> ZDB-PUB-060503-2
- usp1 (ubiquitin specific peptidase 1): (disrupted) AB + MO1-usp1 ZDB-PUB-100105-30
- usp12b (ubiquitin specific peptidase 12b): (disrupted) AB + MO1-usp12b ZDB-PUB-100105-30
- usp13 (ubiquitin specific peptidase 13): (disrupted) AB + MO1-usp13 ZDB-PUB-100105-30
- usp15 (ubiquitin specific peptidase 15): (disrupted) AB + MO1-usp15 ZDB-PUB-100105-30
- usp21 (ubiquitin specific peptidase 21): (disrupted) WT + MO1-usp21 ZDB-PUB-100105-30
- usp24 (ubiquitin specific peptidase 24): (disrupted) WT + MO1-usp24 ZDB-PUB-100105-30
- usp28 (ubiquitin specific peptidase 28): (disrupted) AB + MO1-usp28 ZDB-PUB-100105-30
- usp3 (ubiquitin specific peptidase 3): (disrupted) AB + MO2-usp3 ZDB-PUB-100105-30
- usp33 (ubiquitin specific peptidase 33): (disrupted) WT + MO1-usp33 ZDB-PUB-100105-30
- usp39 (ubiquitin specific peptidase 39): (disrupted) AB + MO1-usp39 ZDB-PUB-100105-30
- usp4 (ubiquitin specific peptidase 4): (disrupted) AB + MO1-usp4 ZDB-PUB-100105-30
- usp53a (ubiquitin specific peptidase 53a): (disrupted) AB + MO2-usp53a ZDB-PUB-100105-30
- usp7 (ubiquitin specific peptidase 7 (herpes virus-associated)): (disrupted) AB + MO1-usp7 ZDB-PUB-100105-30
- usp8 (ubiquitin specific peptidase 8): (disrupted) AB + MO1-usp8 ZDB-PUB-100105-30
- vcpip1 (valosin containing protein (p97)/p47 complex interacting protein 1): (disrupted) AB + MO1-vcpip1 ZDB-PUB-100105-30
- wnt8a (wingless-type MMTV integration site family, member 8a): (disrupted) AB + MO3-wnt8a + MO4-wnt8a + MO5-wnt8a + MO6-wnt8a ZDB-PUB-051012-21

Further genes annotated to more specific terms (20):
- atp6v1e1b (ATPase H+ transporting V1 subunit E1b)
- cltca (clathrin, heavy chain a (Hc))
- pacsin3 (protein kinase C and casein kinase substrate in neurons 3)
- vps18 (VPS18 core subunit of CORVET and HOPS complexes)
- dharma (dharma)
- tll1 (tolloid-like 1)
- atp6v1f (ATPase H+ transporting V1 subunit F)
- wnt5b (wingless-type MMTV integration site family, member 5b)
- socs4 (suppressor of cytokine signaling 4)
- cav1 (caveolin 1)
- lurap1 (leucine rich adaptor protein 1)
- gpc4 (glypican 4)
- gon4lb (gon-4 like b)
- col8a1a (collagen, type VIII, alpha 1a)
- dstyk (dual serine/threonine and tyrosine protein kinase)
- atp6v0ca (ATPase H+ transporting V0 subunit ca)
- wnt11f2 (wnt 11, family member 2)
- unm_tku3
- ptk7a (protein tyrosine kinase 7a)
- vps11 (VPS11 core subunit of CORVET and HOPS complexes)
